Organism: Homo sapiens
Source: Probes & Drugs

Targets (8):
- HTT (huntingtin): biochemical pActivity 4.45
- MAPK1 (mitogen-activated protein kinase 1): biochemical pActivity 6.6
- KMT2A (lysine methyltransferase 2A): biochemical pActivity 4.5
- MAPT (microtubule associated protein tau): biochemical pActivity 4.43
- LEF: biochemical pActivity 5.8
- FTL (ferritin light chain): biochemical pActivity 4.85
- HPGD (15-hydroxyprostaglandin dehydrogenase): biochemical pActivity 4.6
- MEN1 (menin 1): biochemical pActivity 4.5

Compound: PD227754
